# ZNF251 (zinc finger protein 251)

Organism: Homo sapiens
Source: ChEA3 tissue library, endocrine glands
Content: genes co-expressed with the factor in samples of this tissue

Co-expressed genes (300):
IRAK4, EFNA1, IKBKB, ECHDC2, ZNF780B, ZNF577, MYO15B, PPP1R13B, RAPGEF3, ZMAT1, UPK3BL1, MNMIP1, SLC11A2, CSAD, KRT18P13, CCDC171, SLC35A5, ALS2CL, LRRC10, TMC2, RP5-1063M23.3, ZNF528, CTDSP1, CAPN12, PIH1D2,
CCDC146, NRDE2, RRAS, ENPP7P11, PABPC1L, GOLGA8B, ZNF362, EXD3, PLXNB1, MAPKAPK5, LCN12, ST20, NKX2-1, MED14, LONP2, PAN2, PARP8, PPIL4, ATRIP, LMO3, NAT16, SRSF5, RHPN1, CSMD1, XRRA1,
MTERF4, ST3GAL5, BNIPL, FRMPD3, NKTR, AC006499.6, FAM111A, OR4L1, KARS1P3, UGT1A4, SERPINB13, ODAD3, AGBL3, LENG8, THEMIS, CDKL4, MTND2P31, CYP4F30P, SLC25A27, MBD6, ABCC6, RIC8B, SUGP2, AC005251.3, KIRREL2,
CHAD, PLA2G6, WDR27, RP5-1121H13.1, RGL3, VEGFA, GP5, POGZ, CASK, RP11-57G22.1, GOLGA8A, RGL2, ZNF767P, TREX1, BRICD5, SLC25A29, ATP5MC1P3, DUOXA1, ASMT, RP11-577H5.5, JCAD, NT5C2, CCDC15, SRPK3, RECQL5,
ZNF699, RP11-735A19.3, CCDC187, PNISR, TMEM234, CEACAM5, GSTM2, AHSA2P, ATRAID, IL15, C11orf98, AMY2B, PHC1, FHIP1B, KRT26, ZNF208, LCN1P1, KHDRBS1, LRP5L, LRIG3, RP11-343C2.9, LRRC37A5P, VAMP1, EEF1AKMT3, ZNF418,
COL4A3, CTA-246H3.8, GOLGA8N, JMJD7-PLA2G4B, RP11-713H12.1, ZNF254, CACNA1I, SLC4A5, USP20, RTEL1-TNFRSF6B, PRSS50, TG, PMP2, CCDC57, TSC2, AC005154.7, BMP7, UBA7, RSRP1, ZSCAN18, NRBP2, BNIP3P30, RP11-82K18.2, DMTF1, TDRD10,
PAX8, MTCO1P11, ZNF300P1, HEATR9, CNOT11, RNF146, PLEKHH1, AC009967.3, RBM5, SNRNP70, SLC6A14, CAPS, RP4-775C13.1, PGGHG, RNPC3, VSIG2, TP53AIP1, RP11-572P18.1, NCDN, DDX17, CDK5RAP3, MYO5C, PNPLA7, BOC, CIRBP,
PILRB, MRPS18AP1, CMAHP, ZNF561, ZNF10, GLCCI1, RORC, CFAP70, RP11-271K11.1, OLAH, PDE8B, NTRK2, DRC11, GTPBP8, BHLHE41, OGG1, GPCPD1, MGRN1, DUOX1, RGS11, RPL7AP14, LSM6, ERBB2, LTBP4, RP11-452N17.1,
DAPK2, ACAA2, DCAF8, FBN3, TSHR, VNN2, DOCK3, ENDOU, RGS16, MUC15, ZNF266, UACA, ANKS6, KBTBD2, HHEX, PTPRM, TANC1, PRR29, ARGLU1, RP4-669P10.19, RCBTB2, TARBP1, KARS1, SULT1C2, MTA1,
ELMOD1, SEC61G, TIA1, SNX1, S100A13, GALNT12, RP11-807C20.2, SELENBP1, HSD17B3, RP11-376N17.4, TBP, GS1-124K5.10, ATG16L2, SFTA3, RPL21P18, RASGRP4, RP11-927P21.8, CDH3, SPTBN5, RP11-712C19.1, RP11-281O15.2, ARHGAP8, LRRC75B, WDR86, ASAH1,
AKT2, TRAPPC4, SMARCC2, ENTREP1, LRRN4CL, DDX5, EVL, NLRP1, TPT1, MSANTD2, SHFL, EEF1DP4, RP11-1348G14.1, MFAP1P1, SULF1, KLHL14, EPM2AIP1, EPS8L1, HERC2P11, KRTDAP, SUMO2P19, CERS4, CPQ, DOP1A, CDRT4,
ARHGEF17, ZMYM5, WARS1, RP11-613M5.2, LDB1, NOP2, ARVCF, SGIP1, PKMP3, TRPC2, COL16A1, CPSF7, PJVK, AKR1B10, ZNF84, NIPAL3, KLKB1, PIP5KL1, AC255361.1, RPL23, SETD2, TTC14, UBE2O, SCN4B, RP11-578O24.2
